Disease: holocarboxylase synthetase deficiency
Species: Rattus norvegicus
Database: Alliance of Genome Resources disease annotations
Description: A multiple carboxylase deficiency that involves a deficiency in holocarboxylase synthetase.
Identifier: DOID:859
Synonyms: biotin-(propionyl-CoA-carboxylase) ligase deficiency; Early Onset Biotin Responsive Multiple Carboxylase Deficiency; Early Onset Combined Carboxylase Deficiency; HLCS Deficiencies; HLCS Deficiency; Holocarboxylase Synthetase Deficiencies
Parent terms: is a multiple carboxylase deficiency
Evidence codes: IEA electronic annotation

Associated genes (1):
- Hlcs (holocarboxylase synthetase): implicated via orthology, IEA based on HLCS (Hsa)
